Organism: Homo sapiens
Source: miEAA, miRPathDB Reactome mature

microRNAs (1):
- hsa-miR-125b-5p

microRNA set: Biosynthesis of D-series resolvins
